rno-miR-92b-5p
Rattus norvegicus, miRDB v6.0

Method: targets predicted by MirTarget, scored from 50 to 100; a score above 80 is most likely real

Predicted targets, score 80 to 90 (3):
Ccl22, Hsd17b11, Ndufs4

Predicted targets, score 90 to 100 (1):
- Adam11 (ADAM metallopeptidase domain 11)
